chloride:bicarbonate antiporter activity
Xenopus tropicalis, Gene Ontology annotations

Enables the transfer of a solute or solutes from one side of a membrane to the other according to the reaction: chloride(in) + HCO3-(out) = chloride(out) + HCO3-(in).

Identifier: GO:0140900
Synonyms: bicarbonate:chloride antiporter activity; chloride:hydrogencarbonate antiporter activity
Parent terms: is a solute:inorganic anion antiporter activity; is a chloride transmembrane transporter activity; is a bicarbonate:monoatomic anion antiporter activity
Aspect: molecular function
Evidence codes: IBA biological aspect of ancestor; IEA electronic annotation

Genes annotated directly (1):
- slc4a9 (solute carrier family 4 member 9): enables, IEA

Genes annotated directly: enables, IBA (11):
slc26a7, slc26a4l, slc26a1, LOC105947015, slc26a6, slc26a4.3, slc26a3.2, slc26a2, slc26a5, slc26a3, slc26a2.2
